# positive regulation of granulocyte differentiation

Organism: Xenopus laevis
Source: Gene Ontology annotations
Aspect: biological process
Evidence codes: ISS sequence or structural similarity

Any process that activates or increases the frequency, rate or extent of granulocyte differentiation.

Genes annotated directly (1):
- tesc.L (tescalcin L homeolog): acts upstream of or within, ISS

Identifier: GO:0030854
Synonyms: up regulation of granulocyte differentiation; up-regulation of granulocyte differentiation; upregulation of granulocyte differentiation
Parent terms: is a positive regulation of myeloid leukocyte differentiation; is a regulation of granulocyte differentiation
Regulates: positively regulates granulocyte differentiation
